Gene set: Chronic granulomatous disease
Species: Homo sapiens
Database: Enrichr library Rare Diseases GeneRIF Gene Lists
Set type: genes associated with a disease
Resource: https://www.ncbi.nlm.nih.gov/gene/about-generif

Genes (93):
ACE ACP3 ADA AGER AKT1 AKT1S1 ATG16L1 BTNL2 CCL3 CCL5 CCR5 CD40LG CDH1 CTLA4 CTSK CXCL10 CXCL8 CXCR4 CYBA CYBB CYP27B1 DECR1 DEFB103B EDN1 EIF2AK2
ERN1 F2R GSTP1 HLA-DPB1 HLA-DQA1 HLA-DQB1 HLA-DRB1 HLA-DRB3 HLA-DRB4 HLA-DRB5 HMGB1 IDO1 IFNG IL10 IL12A IL12RB2 IL17A IL17RC IL18 IL1B IL23R IL2RG IL33 IL6 IL7R
INPP5D ITGAM ITGB2 KMT2A LTF MECOM MEFV MIR223 MIR33A MPO NCF1 NCF1C NCF2 NCF4 NFKB1 NLRP3 NOD2 NOX1 NOX4 NOX5 OPTN PGR PRDM16 PRF1 PRTN3
PTPN22 RAC2 RAG1 S100A9 SETBP1 SPI1 SPP1 STXBP2 TGFB1 TLR2 TLR4 TLR7 TLR9 TMF1 TNF TNFSF13B UNC13D WAS
